Organism: Mus musculus
Source: Enrichr library MGI Mammalian Phenotype 2017
Set type: genes associated with a phenotype

Genes (19):
Ercc2, Crybb2, Cryga, Cryba1, Ggt1, Dmd, Cryge, Maf, Lim2, Crygb, Crygd, Hip1, Cryaa, Srebf2, Gja3, Crygc, Nrcam, Rab18, Gja8

Gene set: MP:0010254 nuclear cataracts
